rno-miR-188-5p
Rattus norvegicus, miRDB v6.0

Method: targets predicted by MirTarget, scored from 50 to 100; a score above 80 is most likely real

Predicted targets, score 80 to 90 (13):
Usp28, Ubr7, Klhl24, Slc41a2, Pde4a, Srp9, Lhx8, Cpne8, Selenot, Tomm70, Lpar1, Slc35a2, Unc93b1

Predicted targets, score 90 to 100 (7):
- Phf3 (PHD finger protein 3)
- Zfp91 (zinc finger protein 91)
- Clk2 (CDC-like kinase 2)
- Dcps (decapping enzyme, scavenger)
- Srsf7 (serine and arginine rich splicing factor 7)
- C9orf72 (C9orf72, member of C9orf72-SMCR8 complex)
- Gata6 (GATA binding protein 6)
